# PMC6421631-LSA-2018-00207 TableS2.xlsx-AML Treat down-CCNG1

Organism: Homo sapiens
Source: Enrichr library Rummagene signatures
Set type: gene sets mined from supplementary tables of open-access papers
Resource: https://rummagene.com/

Labelled down (30):
- DDR1 (discoidin domain receptor tyrosine kinase 1)
- NKTR (natural killer cell triggering receptor)
- RXRB (retinoid X receptor beta)
- FSCN2 (fascin actin-bundling protein 2, retinal)
- VPS52 (VPS52 subunit of GARP complex)
- PPT2 (palmitoyl-protein thioesterase 2)
- CDH2 (cadherin 2)
- ACOX1 (acyl-CoA oxidase 1)
- TBC1D5 (TBC1 domain family member 5)
- MRPL28 (mitochondrial ribosomal protein L28)
- ZFYVE26 (zinc finger FYVE-type containing 26)
- VTI1B (vesicle transport through interaction with t-SNAREs 1B)
- SEC24A (SEC24 homolog A, COPII component)
- CCND1 (cyclin D1)
- SEC62 (SEC62 preprotein translocation factor)
- DDX17 (DEAD-box helicase 17)
- CD2AP (CD2 associated protein)
- TNFRSF10A (TNF receptor superfamily member 10a)
- FBXO21 (F-box protein 21)
- PIM2 (Pim-2 proto-oncogene, serine/threonine kinase)
- TNFRSF10B (TNF receptor superfamily member 10b)
- MYB (MYB proto-oncogene, transcription factor)
- NR2C1 (nuclear receptor subfamily 2 group C member 1)
- CDK8 (cyclin dependent kinase 8)
- RGL2 (ral guanine nucleotide dissociation stimulator like 2)
- SRSF6 (serine and arginine rich splicing factor 6)
- PREP (prolyl endopeptidase)
- TNFRSF10C (TNF receptor superfamily member 10c)
- TNFRSF10D (TNF receptor superfamily member 10d)
- CCNG2 (cyclin G2)

Study: PMC6421631
